ZNF582 (zinc finger protein 582)
Homo sapiens, ChEA3 tissue library, pancreas

Content: genes co-expressed with the factor in samples of this tissue

Co-expressed genes (300):
ZPBP, SGCZ, ANGPTL5, RP5-1052I5.2, RP3-354N19.3, SLC9B1P4, FAM209A, RP11-9M16.3, NIPSNAP3B, MGAT4D, NUTF2P4, RP11-515C16.1, CTC-281M20.3, OR2U1P, XXBAC-B476C20.10, FRG2HP, HMGB1P32, ARL2BPP10, ZNF287, LRRC72, AC009518.3, METTL21C, RP11-449I17.9, RPL23AP63, RP4-799G3.2,
RP11-488L18.6, RP4-562J12.1, GAPDHP42, POTEB2, AC009518.2, RP11-848P1.7, SLC9B1P2, RP11-758G22.2, RP11-39E3.5, RP11-126M14.1, MTND4P7, RP11-236P24.1, SPANXD, HNRNPA1P19, MTND5P7, RP11-378J18.6, NDUFAF4P1, RP11-670E13.3, CRYGC, FRG1KP, RPL22P19, SCGB2A2, RP11-344N17.9, ZNF101P1, OR1K1,
SNRPGP4, RP11-63A23.2, NLRP13, ERICH6B, SUB1P2, FDPSP3, AP000925.2, SETP10, TMEM247, OGFOD1P1, CTBP2P2, RP11-483E23.3, INSM2, RP11-4M23.4, RP11-72K17.2, FRG2DP, H4C1, RP11-974F13.1, RP11-235P11.1, IL3, RP4-631H13.4, YTHDF2P1, SPANXN5, RP11-167N24.3, RP11-724O16.1,
UBA52P5, TASP1, RP11-391J13.1, OR51B2, AC010150.1, ATP5MKP1, POU5F1P5, UBBP2, HMGB3P11, SPANXN1, RP11-423E7.1, MTCO3P9, IRX2-DT, MGAT4EP, RP11-366M4.15, NDUFAF4P4, RP11-18B3.2, CETN4P, AC116050.1, AQP4, HNRNPA1P72, ATP2B3, NT5CP1, C11orf87, PPIEL,
AC008850.3, RP11-114F3.5, RPL12P28, AP000350.6, GPR42, AC005730.2, CTD-2372A4.1, HTR2C, DFFBP1, RP13-213K19.1, LRRC43, RP11-114G11.3, RP11-390G14.1, ELOCP22, PTGES3P2, ACTBP8, RP11-467H10.1, ADAM5, SLC47A1P1, CTC-559E9.12, SLC7A4, RP11-548K12.1, C1DP2, RP11-55K22.2, RPL35AP33,
GVQW1, ARMCX1, ASB14, CCR9, OR51C4P, RFTN1P1, UBA52P6, RBM11, RP13-638C3.6, PRAMEF19, KRT18P24, NPM1P17, AC006033.22, TRMT10A, DNAJA1P2, NT5CP2, PLGLA, KRT18P15, CDRT15P14, AC002310.13, AC016894.1, RPL23AP46, HNRNPA1P11, LYG1, OAZ2,
ZNF699, AGA, USP30, ZNF689, CGRRF1, CTD-2165H16.3, CISD2, PNMA6B, GLYAT, ZNF540, WDSUB1, TSG101, NDUFA5, RPL10P15, RP11-252P18.1, AC099535.4, TMEM117, PGAM2, RSPH14, TSPYL4, HELQ, CTC-559E9.13, AC009963.3, TRIM60P14, ZNF222,
RP11-1319K7.1, RP11-195E2.2, FFAR3, BLZF2P, TRAM1L1, CROCCP4, AC016577.1, RPL7AP65, RP4-800M22.1, OXCT2P1, RP11-420K14.2, RP11-154P18.2, TTC8, SGCE, AC006153.3, RP11-477G18.2, SLC46A3, ELAC1, POTEA, DEFB124, RP4-559A3.7, TXNP6, OXCT2, SCOC, RP11-844G16.1,
ZNF230, SUGT1P2, GAPDHP60, RP11-114H24.2, SLC25A38, SLC6A3, CTA-242H14.1, ZNF253, RFXAP, IFIT5, CHRM4, HMGN1P10, CDKN2AIP, MS4A5, IKZF5, SLC36A4, TMEM229A, AC009014.3, RPL12P43, ZNF415, ZCCHC18, MIS12, SHC1P2, RP11-486G15.1, ZNF564,
ING3, C12orf71, ETNPPL, SCFD1, C17orf58, ANKRA2, INHCAP, KANSL2, RAB18, VMA12, RP11-271C24.3, RPL21P10, QPCT, BEX4, JKAMP, RP11-613M10.8, ZNF615, ERICH6, TUSC2, C3orf38, SMIM8, TMPRSS7, GS1-259H13.13, SEPTIN14P8, LAMTOR3P2,
EIF1B, LMBRD1, CALCB, MTND5P9, PPT1, TVP23CP2, KCNC2, TSR2, PPP3CC, GRAMD2B, PET117, CERS3, PACRG, EPHX3, GPATCH3, AK3, RFESD, NEURL2, ITFG1, FUCA2, MTF1, CHMP4C, UFSP2, RDH14, ASMT,
SNTN, SNX25P1, HDX, PCDHA7, AKIRIN1, ZNF620, ACP1, RP11-271K11.1, RP11-216N14.7, VAPA, NUCB2, RP11-475E11.9, ASB8, USP2, METTL14, GLT1D1, DUSP11, PCNP, IQCF1, RP11-480I12.2, ATP6AP2, LRTM1, GDAP1L1, RPS18P9, CTC-287O8.1
